# platelet-type bleeding disorder 10

Organism: Danio rerio
Source: Alliance of Genome Resources disease annotations
Evidence codes: IEA electronic annotation

A blood platelet disease characterized by autosomal recessive inheritance of variable bleeding tendency, thrombocytopenia, giant platelets, and prolonged bleeding times that has material basis in homozygous or compound heterozygous mutation in the CD36 antigen gene on chromosome 7q21.

Associated genes (2):
- serpine1 (serpin peptidase inhibitor, clade E (nexin, plasminogen activator inhibitor type 1), member 1): marker via orthology, IEA based on SERPINE1 (Hsa)
- cd36 (CD36 molecule (CD36 blood group)): implicated via orthology, IEA based on CD36 (Hsa), Cd36 (Mmu)

Identifier: DOID:0111046
Synonyms: BDPLT10; CD36 Deficiency; platelet glycoprotein IV deficiency
Parent terms: is a autosomal recessive disease; is a blood platelet disease; is a Inherited Blood Coagulation Disease
